Transcription factor: RARB (retinoic acid receptor beta)
Species: Homo sapiens
Database: ChEA3 tissue library, upper GI
Content: genes co-expressed with the factor in samples of this tissue

Co-expressed genes (300):
LRRC17, RPS24P16, CTD-2235C13.1, AP002381.2, LIN37, RP11-449H3.3, FAM86LP, RP11-654E17.2, RPSAP74, KRR1P1, MTATP6P27, BRINP2, TRIM60P14, APOOP5, CXXC1P1, HOXA4, NEK9, CNST, FTH1P1, PTN, RP11-170M17.2, RP11-481K9.4, CHEK1, RP11-100N21.1, IL12A,
RPS2P39, AC069154.4, PPP1R8P1, PABPC1P4, MPPED1, NKD2, UBE2CP1, SELENOV, DIRC1, SAT2, RPL10AP3, POMGNT2, NAALADL1, RPL29P3, ZEB2, ELN, EFEMP2, ISLR, NAP1L3, ZNF680, RPL7AP71, ATP5PF, ITGB3BP, OVOS2P, EFNA5,
ACSS3, FHL5, CD248, RP11-161H23.10, CBX1P2, AC002398.9, SLC25A18, ZNF286B, SF3B6, CENPH, CDK14, NDUFA3P3, SEMA6A, RPS16, SKA2, HIC1, CLMP, RP3-454G6.2, RP11-452K12.6, PLIN2, AC004754.3, GUCA1A, DUXAP7, XRCC1, TMEM243,
RPS18P13, RPS2P7, KCNN3, MTND4P13, C22orf39, DRP2, POLR1F, TSPYL5, PLSCR4, CCDC28A-AS1, SUCLG2P2, MFAP4, RPL27, RBM39, ITGA8, TLCD4-RWDD3, MRPL17, CCDC159, RPL23AP97, ZNF420, MKRN5P, LMO4, MEX3B, ARNT2, TSSK3,
RP1-22N22.1, TMSB15A, CEP41, PDE11A, ZNF529, HSPA12A, FAM197Y7, ITPRID1, RPL29P14, FAM197Y3, C1orf146, MED31, RPS26P11, CAMLG, ZFP69B, PNMA6A, RPS25, ADAMTS7, S1PR2, CTB-1048E9.7, RP11-271C24.3, HOXB4, TDRD1, ZNF492, RPS15A,
QTMAN, RMDN2, UBE2E3, ADAMTS19, PHYHD1, ZCCHC9, FRMD5, OR1J1, PDE10A, CMKLR1, RPL36AP13, WASF4P, RRN3P1, POLR3GL, WTAPP1, RARRES2, IFI27L1, LIMS2, APOBEC2, ZNF805, SNCAIP, ZNHIT6, CFDP1, RP1-95L4.3, GPRASP1,
RASL11B, RYBP, KCNMB3P1, RP11-211G3.2, RPL10AP5, AC243756.1, PREX2, LDB2, GAB1, PRKD1, IL1RAPL2, CEP128, NEURL1B, TFPI2, RHEBP2, HMGB1P1, TMEM177, RP11-50D9.1, ROR2, AMPH, DNAJC9, SNRNP48, RP11-175B9.3, ARSK, MTLN,
TXN2, PPIAL4E, DDR2, VCAM1, CFAP418, RADX, SERPINE2, RPL10P15, TSHZ3, LRRC3B, DIPK2A, AC011043.1, FOXF1, PTPRN2, KCNA1, PMS2P2, KRT10, TMEM121, RPL37P2, CXCR5, RPL37A, RPS4XP7, LSMEM2, BGLAP, RPS26P15,
PFN1P2, NAALAD2, APOF, RP11-673C5.1, FGF20, MTFR1L, CHRNB1, SNRPCP13, NYNRIN, NKAIN4, MOB3B, ZNF793, RP11-159D12.5, STRA13, PIP4K2A, TMEM176B, C5orf34, TCL1B, PCDHGC3, NARS2, RPL35A, LYAR, HMGN2P15, RBP1, NFIA,
ULK4, LRRC7, RPL31P1, PCDH10, PCDH7, CTC-451P13.1, NR2F1, NUDT15, BTG3, PDE8B, DNAJB4, MRPL10, RPS15AP1, NOP56P2, TSPAN11, PCLAF, TNFRSF6B, FUZ, HVCN1, RP5-824H1.1, RP11-234B24.5, CTC-559E9.2, RP11-629B11.4, FKBP7, STK32B,
CFHR3, COX6B1, FAM110B, BAD, PXDN, SFT2D3, HSPA13, RLN2, CTSO, PHB1P18, TCF21, RP11-390F4.2, SUMO1P4, EZH2, MCRIP2P1, SIVA1, ATP5MC2P1, ZNF25, VWCE, CTA-276O3.4, RPL35P9, TEAD3, AJAP1, GCK, CXCL12,
CHRD, RP11-391L3.5, TGM2, MPPE1, BMP4, RPSAP13, RP11-389O22.5, CYP21A2, AC113404.1, OSER1, INKA1, NBR2, ARL6, TGFBR3, RPL31P11, STK33P1, SPIN2A, RPS3AP5, FBXL7, AC002310.17, SHF, MFF, ZNF404, FGD5, SERTAD1
